GO term: carboxylic acid transmembrane transport
Species: Mus musculus
Database: Gene Ontology annotations
Description: The process in which carboxylic acid is transported across a membrane.
Identifier: GO:1905039
Parent terms: is a carboxylic acid transport; is a transmembrane transport
Child terms with annotated genes: uronic acid transmembrane transport (1); UDP-glucuronate transmembrane transport (2); aspartate transmembrane transport (22); creatine transmembrane transport (4); L-ascorbic acid transmembrane transport (3); pantothenate transmembrane transport (1); proline transmembrane transport (10); tricarboxylic acid transmembrane transport (2); lactate transmembrane transport (9); aldonate transmembrane transport (1); D-alanine transmembrane transport (1); D-serine transmembrane transport (2); succinate transmembrane transport (6); malate transmembrane transport (3); phosphoenolpyruvate transmembrane transport (1); serine import across plasma membrane (3); folate transmembrane transport (5); serine import into mitochondrion (3); 5-aminolevulinic acid import across plasma membrane (1); pyruvate transmembrane transport (7); fatty acid transmembrane transport (13); oxaloacetate(2-) transmembrane transport (2); L-alpha-amino acid transmembrane transport (72); asparagine transmembrane transport (2); glycine import across plasma membrane (6); glycine import into mitochondrion (1); biotin import across plasma membrane (2); mitochondrial alpha-ketoglutarate transmembrane transport (1)
Aspect: biological process
Evidence codes: IBA biological aspect of ancestor; IEA electronic annotation; ISO sequence orthology

Genes annotated directly (7):
- Abcb1b (ATP-binding cassette, sub-family B member 1B): involved in, ISO
- Slc16a4 (solute carrier family 16 (monocarboxylic acid transporters), member 4): involved in, IBA
- Abcb1a (ATP-binding cassette, sub-family B member 1A): involved in, ISO
- Slc16a14 (solute carrier family 16 (monocarboxylic acid transporters), member 14): involved in, IBA
- Slc16a1 (solute carrier family 16 (monocarboxylic acid transporters), member 1): involved in, ISO; IEA
- Slc16a9 (solute carrier family 16 (monocarboxylic acid transporters), member 9): involved in, IBA
- Abcc1 (ATP-binding cassette, sub-family C member 1): involved in, IEA; ISO

Genes annotated directly: involved in, IEA (7):
Slc25a26 Slc26a7 Slc7a10 Slc7a14 Slc6a15 Slc6a17 Slc7a8

Further genes annotated to more specific terms (134):
- Psen1 (presenilin 1)
- Slc38a9 (solute carrier family 38, member 9)
- Slc6a13 (solute carrier family 6 (neurotransmitter transporter, GABA), member 13)
- Kcnj10 (potassium inwardly-rectifying channel, subfamily J, member 10)
- Tspo2 (translocator protein 2)
- Nfkbie (nuclear factor of kappa light polypeptide gene enhancer in B cells inhibitor, epsilon)
- Ttyh1 (tweety family member 1)
- Cpt1b (carnitine palmitoyltransferase 1b, muscle)
- Slc1a4 (solute carrier family 1 (glutamate/neutral amino acid transporter), member 4)
- Ntsr1 (neurotensin receptor 1)
- Slc7a2 (solute carrier family 7 (cationic amino acid transporter, y+ system), member 2)
- Slc25a13 (solute carrier family 25 (mitochondrial carrier, adenine nucleotide translocator), member 13)
- Grm1 (glutamate receptor, metabotropic 1)
- Slc23a2 (solute carrier family 23 (nucleobase transporters), member 2)
- Slc7a13 (solute carrier family 7, (cationic amino acid transporter, y+ system) member 13)
- Slc27a5 (solute carrier family 27 (fatty acid transporter), member 5)
- Slc6a9 (solute carrier family 6 (neurotransmitter transporter, glycine), member 9)
- Slc1a1 (solute carrier family 1 (neuronal/epithelial high affinity glutamate transporter, system Xag), member 1)
- Prkcd (protein kinase C, delta)
- Slc25a18 (solute carrier family 25 (mitochondrial carrier), member 18)
- Slc17a7 (solute carrier family 17 (sodium-dependent inorganic phosphate cotransporter), member 7)
- Slc66a1 (solute carrier family 66 member 1)
- Slc6a5 (solute carrier family 6 (neurotransmitter transporter, glycine), member 5)
- Lrrc8b (leucine rich repeat containing 8 family, member B)
- Slc38a8 (solute carrier family 38, member 8)
- Mpc1l (mitochondrial pyruvate carrier 1 like)
- Slc6a20b (solute carrier family 6 (neurotransmitter transporter), member 20B)
- Abcd4 (ATP-binding cassette, sub-family D member 4)
- Lrrc8e (leucine rich repeat containing 8 family, member E)
- Lrp2 (low density lipoprotein receptor-related protein 2)
- Slc6a8 (solute carrier family 6 (neurotransmitter transporter, creatine), member 8)
- Slc25a10 (solute carrier family 25 (mitochondrial carrier, dicarboxylate transporter), member 10)
- Slc36a2 (solute carrier family 36 (proton/amino acid symporter), member 2)
- Slc5a6 (solute carrier family 5 (sodium-dependent vitamin transporter), member 6)
- Abcd1 (ATP-binding cassette, sub-family D member 1)
- Slc25a38 (solute carrier family 25, member 38)
- Slc7a6 (solute carrier family 7 (cationic amino acid transporter, y+ system), member 6)
- Slc16a7 (solute carrier family 16 (monocarboxylic acid transporters), member 7)
- Slc25a20 (solute carrier family 25 (mitochondrial carnitine/acylcarnitine translocase), member 20)
- Slc35d2 (solute carrier family 35, member D2)
- Myc (Myc proto-oncogene, bHLH transcription factor)
- Slc38a3 (solute carrier family 38, member 3)
- Slc25a1 (solute carrier family 25 (mitochondrial carrier, citrate transporter), member 1)
- Slc16a11 (solute carrier family 16 (monocarboxylic acid transporters), member 11)
- Arl6ip5 (ADP-ribosylation factor-like 6 interacting protein 5)
- Slc7a7 (solute carrier family 7 (cationic amino acid transporter, y+ system), member 7)
- Gfap (glial fibrillary acidic protein)
- Slc25a2 (solute carrier family 25 (mitochondrial carrier, ornithine transporter) member 2)
- Slc25a11 (solute carrier family 25 (mitochondrial carrier oxoglutarate carrier), member 11)
- Abcc5 (ATP-binding cassette, sub-family C member 5)
- Sfxn2 (sideroflexin 2)
- Slc43a2 (solute carrier family 43, member 2)
- Slc17a5 (solute carrier family 17 (anion/sugar transporter), member 5)
- Ucp2 (uncoupling protein 2 (mitochondrial, proton carrier))
- Slc5a8 (solute carrier family 5 (iodide transporter), member 8)
- Slc46a1 (solute carrier family 46, member 1)
- Slc6a14 (solute carrier family 6 (neurotransmitter transporter), member 14)
- Slc35d1 (solute carrier family 35 (UDP-glucuronic acid/UDP-N-acetylgalactosamine dual transporter), member D1)
- Slc16a12 (solute carrier family 16 (monocarboxylic acid transporters), member 12)
- Mpc1 (mitochondrial pyruvate carrier 1)
- Slc1a7 (solute carrier family 1 (glutamate transporter), member 7)
- Epm2a (epilepsy, progressive myoclonic epilepsy, type 2 gene alpha)
- Slc1a2 (solute carrier family 1 (glial high affinity glutamate transporter), member 2)
- Slc1a5 (solute carrier family 1 (neutral amino acid transporter), member 5)
- Selenon (selenoprotein N)
- Slc7a12 (solute carrier family 7 (cationic amino acid transporter, y+ system), member 12)
- Tmem44 (transmembrane protein 44)
- Acacb (acetyl-Coenzyme A carboxylase beta)
- Slc3a1 (solute carrier family 3, member 1)
- Sfxn1 (sideroflexin 1)
- Grik1 (glutamate receptor, ionotropic, kainate 1)
- Slc25a12 (solute carrier family 25 (mitochondrial carrier, Aralar), member 12)
- Slc38a10 (solute carrier family 38, member 10)
- Slc25a32 (solute carrier family 25, member 32)
- Slc7a11 (solute carrier family 7 (cationic amino acid transporter, y+ system), member 11)
- Slc23a1 (solute carrier family 23 (nucleobase transporters), member 1)
- Slc17a6 (solute carrier family 17 (sodium-dependent inorganic phosphate cotransporter), member 6)
- Slc25a45 (solute carrier family 25, member 45)
- Abcd2 (ATP-binding cassette, sub-family D member 2)
- Slc36a1 (solute carrier family 36 (proton/amino acid symporter), member 1)
- Slc7a4 (solute carrier family 7 (cationic amino acid transporter, y+ system), member 4)
- Slc16a3 (solute carrier family 16 (monocarboxylic acid transporters), member 3)
- Slc38a11 (solute carrier family 38, member 11)
- Cd36 (CD36 molecule)
- Slc38a2 (solute carrier family 38, member 2)
- Slc25a35 (solute carrier family 25, member 35)
- Slc38a5 (solute carrier family 38, member 5)
- Lrrc8c (leucine rich repeat containing 8 family, member C)
- Slc43a1 (solute carrier family 43, member 1)
- Slc13a3 (solute carrier family 13 (sodium-dependent dicarboxylate transporter), member 3)
- Lrrc8a (leucine rich repeat containing 8A VRAC subunit A)
- Slc5a12 (solute carrier family 5 (sodium/glucose cotransporter), member 12)
- Slc1a6 (solute carrier family 1 (high affinity aspartate/glutamate transporter), member 6)
- Lrrc8d (leucine rich repeat containing 8D)
- Slc7a5 (solute carrier family 7 (cationic amino acid transporter, y+ system), member 5)
- Slc38a1 (solute carrier family 38, member 1)
- Slc27a1 (solute carrier family 27 (fatty acid transporter), member 1)
- Slc7a1 (solute carrier family 7 (cationic amino acid transporter, y+ system), member 1)
- Slc11a1 (solute carrier family 11 (proton-coupled divalent metal ion transporters), member 1)
- Slc38a4 (solute carrier family 38, member 4)
- Slc6a7 (solute carrier family 6 (neurotransmitter transporter, L-proline), member 7)
- Slc25a29 (solute carrier family 25 (mitochondrial carrier, palmitoylcarnitine transporter), member 29)
- Cln8 (CLN8 transmembrane ER and ERGIC protein)
- Emb (embigin)
- Slc7a3 (solute carrier family 7 (cationic amino acid transporter, y+ system), member 3)
- Slc3a2 (solute carrier family 3 (activators of dibasic and neutral amino acid transport), member 2)
- Slc13a5 (solute carrier family 13 (sodium-dependent citrate transporter), member 5)
- Slc47a1 (solute carrier family 47, member 1)
- Slc38a6 (solute carrier family 38, member 6)
- Slc6a20a (solute carrier family 6 (neurotransmitter transporter), member 20A)
- Slc36a4 (solute carrier family 36 (proton/amino acid symporter), member 4)
- AU018091 (expressed sequence AU018091)
- Slc25a15 (solute carrier family 25 (mitochondrial carrier ornithine transporter), member 15)
- Slc1a3 (solute carrier family 1 (glial high affinity glutamate transporter), member 3)
- Slc15a4 (solute carrier family 15, member 4)
- Cpt2 (carnitine palmitoyltransferase 2)
- Slc7a9 (solute carrier family 7 (cationic amino acid transporter, y+ system), member 9)
- Slc22a2 (solute carrier family 22 (organic cation transporter), member 2)
- Slc25a22 (solute carrier family 25 (mitochondrial carrier, glutamate), member 22)
- Slc47a2 (solute carrier family 47, member 2)
- Slc2a1 (solute carrier family 2 (facilitated glucose transporter), member 1)
- Nat3 (N-acetyltransferase 3)
- Slc36a3 (solute carrier family 36 (proton/amino acid symporter), member 3)
- Abcd3 (ATP-binding cassette, sub-family D member 3)
- Ttyh3 (tweety family member 3)
- Ttyh2 (tweety family member 2)
- Slc25a21 (solute carrier family 25 (mitochondrial oxodicarboxylate carrier), member 21)
- Cln3 (CLN3 lysosomal/endosomal transmembrane protein, battenin)
- Slc17a8 (solute carrier family 17 (sodium-dependent inorganic phosphate cotransporter), member 8)
- Mpc2 (mitochondrial pyruvate carrier 2)
- Slc19a1 (solute carrier family 19 (folate transporter), member 1)
- Slc13a2 (solute carrier family 13 (sodium-dependent dicarboxylate transporter), member 2)
- Mfsd12 (major facilitator superfamily domain containing 12)
- Sfxn3 (sideroflexin 3)
